extrapyramidal and movement disease
Caenorhabditis elegans, Alliance of Genome Resources disease annotations

Identifier: DOID:13839
Parent terms: is a movement disease
Evidence codes: IEA electronic annotation

Associated genes (40):
- cyp-14A2 (CYtochrome P450 family): implicated via orthology, IEA based on CYP2D6 (Hsa)
- cyp-14A3 (CYtochrome P450 family): implicated via orthology, IEA based on CYP2D6 (Hsa)
- cyp-14A5 (CYtochrome P450 family): implicated via orthology, IEA based on CYP2D6 (Hsa)
- cyp-23A1 (CYtochrome P450 family): implicated via orthology, IEA based on CYP2D6 (Hsa)
- cyp-33A1 (CYtochrome P450 family): implicated via orthology, IEA based on CYP2D6 (Hsa)
- cyp-33B1 (CYtochrome P450 family): implicated via orthology, IEA based on CYP2D6 (Hsa)
- cyp-33C1 (CYtochrome P450 family): implicated via orthology, IEA based on CYP2D6 (Hsa)
- cyp-33C11 (CYtochrome P450 family): implicated via orthology, IEA based on CYP2D6 (Hsa)
- cyp-33C2 (CYtochrome P450 family): implicated via orthology, IEA based on CYP2D6 (Hsa)
- cyp-33C3 (CYtochrome P450 family): implicated via orthology, IEA based on CYP2D6 (Hsa)
- cyp-33C4 (CYtochrome P450 family): implicated via orthology, IEA based on CYP2D6 (Hsa)
- cyp-33C5 (CYtochrome P450 family): implicated via orthology, IEA based on CYP2D6 (Hsa)
- cyp-33C6 (CYtochrome P450 family): implicated via orthology, IEA based on CYP2D6 (Hsa)
- cyp-33C7 (CYtochrome P450 family): implicated via orthology, IEA based on CYP2D6 (Hsa)
- cyp-33C8 (CYtochrome P450 family): implicated via orthology, IEA based on CYP2D6 (Hsa)
- cyp-33C9 (CYtochrome P450 family): implicated via orthology, IEA based on CYP2D6 (Hsa)
- cyp-33D1 (CYtochrome P450 family): implicated via orthology, IEA based on CYP2D6 (Hsa)
- cyp-33D3 (CYtochrome P450 family): implicated via orthology, IEA based on CYP2D6 (Hsa)
- cyp-33E1 (CYtochrome P450 family): implicated via orthology, IEA based on CYP2D6 (Hsa)
- cyp-33E2 (CYtochrome P450 family): implicated via orthology, IEA based on CYP2D6 (Hsa)
- cyp-34A1 (CYtochrome P450 family): implicated via orthology, IEA based on CYP2D6 (Hsa)
- cyp-34A10 (CYtochrome P450 family): implicated via orthology, IEA based on CYP2D6 (Hsa)
- cyp-34A2 (CYtochrome P450 family): implicated via orthology, IEA based on CYP2D6 (Hsa)
- cyp-34A5 (CYtochrome P450 family): implicated via orthology, IEA based on CYP2D6 (Hsa)
- cyp-34A6 (CYtochrome P450 family): implicated via orthology, IEA based on CYP2D6 (Hsa)
- cyp-34A7 (CYtochrome P450 family): implicated via orthology, IEA based on CYP2D6 (Hsa)
- cyp-34A8 (CYtochrome P450 family): implicated via orthology, IEA based on CYP2D6 (Hsa)
- cyp-34A9 (CYtochrome P450 family): implicated via orthology, IEA based on CYP2D6 (Hsa)
- cyp-35A1 (CYtochrome P450 family): implicated via orthology, IEA based on CYP2D6 (Hsa)
- cyp-35A2 (CYtochrome P450 family): implicated via orthology, IEA based on CYP2D6 (Hsa)
- cyp-35A3 (CYtochrome P450 family): implicated via orthology, IEA based on CYP2D6 (Hsa)
- cyp-35A4 (CYtochrome P450 family): implicated via orthology, IEA based on CYP2D6 (Hsa)
- cyp-35A5 (CYtochrome P450 family): implicated via orthology, IEA based on CYP2D6 (Hsa)
- cyp-35B1 (CYtochrome P450 family): implicated via orthology, IEA based on CYP2D6 (Hsa)
- cyp-35B2 (CYtochrome P450 family): implicated via orthology, IEA based on CYP2D6 (Hsa)
- cyp-35B3 (CYtochrome P450 family): implicated via orthology, IEA based on CYP2D6 (Hsa)
- cyp-35C1 (CYtochrome P450 family): implicated via orthology, IEA based on CYP2D6 (Hsa)
- cyp-35D1 (putative cytochrome P450 cyp-35D1): implicated via orthology, IEA based on CYP2D6 (Hsa)
- cyp-36A1 (putative cytochrome P450 CYP36A1): implicated via orthology, IEA based on CYP2D6 (Hsa)
- dach-1 (CYtochrome P450 family): implicated via orthology, IEA based on CYP2D6 (Hsa)
